# mitochondrial large ribosomal subunit assembly

Organism: Mus musculus
Source: Gene Ontology annotations
Aspect: biological process
Evidence codes: IBA biological aspect of ancestor; IEA electronic annotation; IMP mutant phenotype; ISO sequence orthology; ISS sequence or structural similarity

The aggregation, arrangement and bonding together of a set of components to form a mitochondrial large ribosomal subunit.

Genes annotated directly (7):
- Ddx28 (DEAD box helicase 28): involved in, ISS; IBA; IEA; ISO
- Nsun2 (NOL1/NOP2/Sun domain family member 2): involved in, IBA
- Nsun4 (NOL1/NOP2/Sun domain family, member 4): involved in, IMP PMID:24516400; IBA; ISO
- Gtpbp6 (GTP binding protein 6 (putative)): involved in, ISS; ISO
- Malsu1 (mitochondrial assembly of ribosomal large subunit 1): involved in, IBA; IEA; ISO
- Mtg1 (mitochondrial ribosome-associated GTPase 1): involved in, IBA; IEA; ISO
- Gm55359: involved in, IEA

Genes annotated directly: involved in, IEA; ISO (7):
Ndufab1 Mrm2 Mtg2 Mterf4 Gtpbp10 Mrm3 Tufm

Genes annotated directly: involved in, ISS; IEA; ISO (4):
Dhx30 Rcc1l Gtpbp8 Fastkd2

Identifier: GO:1902775
Synonyms: mitochondrial large ribosomal subunit formation
Parent terms: is a ribosomal large subunit assembly; part of mitochondrial ribosome assembly
